nicotine dependence
Homo sapiens, Harmonizome dataset GAD Gene-Disease Associations

Set type: disease
Association: gene-disease associations curated from genetic association studies
Measurement: genetic association by data aggregation from genome-wide association and other genetic association studies

Genes (7):
- CCK (cholecystokinin)
- CHRNA3 (cholinergic receptor nicotinic alpha 3 subunit)
- CHRNA5 (cholinergic receptor nicotinic alpha 5 subunit)
- CHRNB4 (cholinergic receptor nicotinic beta 4 subunit)
- CTNNA3 (catenin alpha 3)
- NRXN1 (neurexin 1)
- TH (tyrosine hydroxylase)
